Organism: Homo sapiens
Source: miEAA, miRPathDB WikiPathways mature

microRNAs (49):
hsa-miR-1178-5p, hsa-miR-1225-3p, hsa-miR-125a-5p, hsa-miR-132-3p, hsa-miR-135a-5p, hsa-miR-135b-5p, hsa-miR-141-3p, hsa-miR-145-5p, hsa-miR-146a-5p, hsa-miR-146b-5p, hsa-miR-155-5p, hsa-miR-17-5p, hsa-miR-181a-5p, hsa-miR-188-5p, hsa-miR-193a-3p, hsa-miR-196b-5p, hsa-miR-19a-3p, hsa-miR-19b-1-5p, hsa-miR-21-5p, hsa-miR-223-3p, hsa-miR-3134, hsa-miR-323a-3p, hsa-miR-34a-5p, hsa-miR-34b-3p, hsa-miR-34c-5p,
hsa-miR-3680-5p, hsa-miR-370-3p, hsa-miR-448, hsa-miR-449a, hsa-miR-451a, hsa-miR-4675, hsa-miR-4703-3p, hsa-miR-4741, hsa-miR-4774-3p, hsa-miR-494-3p, hsa-miR-497-5p, hsa-miR-512-5p, hsa-miR-550a-3p, hsa-miR-5581-3p, hsa-miR-668-3p, hsa-miR-6753-3p, hsa-miR-6834-5p, hsa-miR-6853-5p, hsa-miR-6883-3p, hsa-miR-7-5p, hsa-miR-7107-3p, hsa-miR-889-5p, hsa-miR-892b, hsa-miR-9-3p

microRNA set: Structural Pathway of Interleukin 1 (IL-1)
